Transcription factor ii f (TFIIF)
Drosophila melanogaster, FlyBase gene groups

Identifier: FBgg0000349
Parent terms: subgroup of General transcription factors (GTF)

Members (3):
- ear (ENL/AF9-related)
- TfIIFalpha (Transcription factor IIFalpha)
- TfIIFbeta (Transcription factor TFIIFbeta)
